Organism: Homo sapiens
Source: Probes & Drugs

Targets (6):
- FFP: biochemical pActivity 4.5
- MEN1 (menin 1): biochemical pActivity 4.5
- POLB (DNA polymerase beta): biochemical pActivity 6.3
- L3MBTL1 (L3MBTL histone methyl-lysine binding protein 1): biochemical pActivity 4.5
- KMT2A (lysine methyltransferase 2A): biochemical pActivity 4.5
- MAPT (microtubule associated protein tau): biochemical pActivity 5.45

Compound: PD230733
